bilateral breast cancer
Homo sapiens, DisGeNET, all sources

UMLS: C0281267
Class: Neoplastic Process

Score 0.1 to 0.3 (8):
- BRCA2 (BRCA2 DNA repair associated)
- TP53 (tumor protein p53)
- ATM (ATM serine/threonine kinase)
- PALB2 (partner and localizer of BRCA2)
- APC (APC regulator of Wnt signaling pathway)
- BRCA1 (BRCA1 DNA repair associated)
- SDHB (succinate dehydrogenase complex iron sulfur subunit B)
- C11orf65 (chromosome 11 open reading frame 65)

Score below 0.1, mostly text-mined (23):
- ERBB2 (erb-b2 receptor tyrosine kinase 2)
- PTEN (phosphatase and tensin homolog)
- ESR1 (estrogen receptor 1)
- ABO (ABO, alpha 1-3-N-acetylgalactosaminyltransferase and alpha 1-3-galactosyltransferase)
- AR (androgen receptor)
- BARD1 (BRCA1 associated RING domain 1)
- CYP19A1 (cytochrome P450 family 19 subfamily A member 1)
- DRD2 (dopamine receptor D2)
- HTC2 (hypertrichosis 2 (generalized, congenital))
- LRP2 (LDL receptor related protein 2)
- NBN (nibrin)
- RAD51 (RAD51 recombinase)
- RAD51C (RAD51 paralog C)
- RPS6KA3 (ribosomal protein S6 kinase A3)
- TSC2 (TSC complex subunit 2)
- CHEK2 (checkpoint kinase 2)
- MCF2L (MCF.2 cell line derived transforming sequence like)
- CRLS1 (cardiolipin synthase 1)
- NLRP2 (NLR family pyrin domain containing 2)
- BRCA3
- GALNT12 (polypeptide N-acetylgalactosaminyltransferase 12)
- SLX4 (SLX4 structure-specific endonuclease subunit)
- GEN1 (GEN1 structure-specific endonuclease)
